oxidative demethylation
Escherichia coli K-12, Gene Ontology annotations

The process of removing one or more methyl groups from a molecule, involving the oxidation (i.e. electron loss) of one or more atoms in the substrate.

Identifier: GO:0070989
Parent terms: is a demethylation
Child terms with annotated genes: oxidative RNA demethylation (1)
Aspect: biological process
Evidence codes: IDA direct assay

Genes annotated directly (1):
- alkB (DNA oxidative demethylase): acts upstream of or within, IDA PMID:12226668
